Organism: Homo sapiens
Source: ChEA3 tissue library, retina
Content: genes co-expressed with the factor in samples of this tissue

Co-expressed genes (300):
ARL14EP, ARMC8, ZNF510, ZNF354C, ZDHHC17, ZNF33A, PAN3, PDIK1L, TOP2B, ZNF34, ZNF608, HERPUD2, KAT6A, CRBN, GPBP1, ACVR2A, PPP6R3, PHF3, ZNF879, EPC2, KMT5B, RP11-213G2.3, AUH, ARID4B, TTF1,
ZNF398, COA5, USP42, UBA5, ZXDC, DDX20, RBAK, AC006978.6, NAA35, NRCAM, CCDC191, ORMDL1, CDC40, DCAF17, EPM2AIP1, ZCCHC10, ZNF502, ZNF654, FAM184A, ZFP62, FZD3, GDAP1, ATF2, NCOA2, TBCCD1,
STAU2, SAMTOR, FBXO3, MATR3, NEK4, ZNF638, TTC32, MSL2, ZNF33B, RLF, EPB41, CWF19L2, MEIS1, TRBV26OR9-2, COX20, TTC21B, PCDHB4, BOD1L1, VPS36, GIGYF2, PPIEL, KIAA0232, SLC36A4, PCDHA11, ZNF883,
AKT3, YTHDC1, REV1, PIKFYVE, SETD2, USP47, NSUN3, PWWP2A, SLC35F1, KCNA3, WAC, PRKRA, RCOR3, RUFY3, PLCL2, HMGN3, MLLT10, SRPK2, LRRTM3, C9orf72, GTF2I, PCM1, RP4-635E18.9, AASDH, CNOT7,
CILK1, RNF146, DCUN1D4, TRIM52, PKMP3, PABIR1, FBXO21, MARK1, CHTOP, MAGI3, RP11-1277A3.2, SF3B1, LATS1, SLC35E1P1, CSRNP3, CWC22, PPM1L, SESN1, DCUN1D2, IQCB1, ZNF678, TSLIG2, RPL5P30, CREB1, ANKRA2,
PHYHIPL, ZNF197, SPAG8, DOP1A, TRIM23, POU2F1, ZNG1B, CCDC89, RAB11FIP2, PURG, KBTBD2, MED13L, ZNF454, GLCCI1, SLU7, CXXC4, ZNF596, ZBED8L, SNAPC3, KAT6B, ZNF214, CRB1, DCP1A, EMSY, RASA2,
PCDHA3, YPEL4, RP4-777O23.3, FIP1L1, NUDT3, C2orf68, N4BP2, EPM2A, ZNF138, ARB2A, CLASP2, MACO1, BRAF, EIF3EP1, BHLHE22, PRPF18, TET1, SREK1IP1, ADGRB3, ZNF10, DCLK2, ANKRD17, THAP9, UBN2, PHF10,
KIAA1958, CDH12P2, CENPC, HMGN2, STXBP5L, NUP54, CHD7, MAGEF1, DHX36, DNM1L, SMIM13, PUM1, OSGEPL1, GNPDA2, DYRK2, INTS8, IKZF5, BTAF1, CNTRL, PLEKHA8, RASGEF1C, MAPK8, DCAF8, NHLRC2, FNDC3A,
TRIM33, NBEA, CH17-64J14.4, PSPC1, TMEM244, ADAM22, ZBTB10, ARL6, PHIP, ST7L, CCDC174, PMS2CL, CTAGE3P, TMEM242, OGA, PRR4, HEY2, MON2, DPY19L2, ZKSCAN1, ZNF292, METTL14, BLTP1, PTBP2, MBD4,
NFXL1, ZFP37, NCOA1, ZNF644, RSBN1, ARID2, KLHL12, KMT2E, RNF38, U2SURP, PPP1R9A, TRAPPC13, TP53AIP1, CNOT6L, CCNT2, ZBED8, RFX3, MARCHF1, BTBD8, JMJD1C, BEND5, ZYG11B, ZNF721, ZSCAN23, PAIP2,
PRKACB, LCA5, AGAP5, MAP1B, CCDC181, SMARCAD1, GRM3, FAM135A, CAMSAP2, MMD2, ZBED5, BBIP1, RP3-403A15.5, FUBP1, RP11-863K10.4, CADPS, FAM218A, CEP290, PROX1, LANCL2, CTR9, LRRC3B, ZNF12, CD207, RPL12P30,
CASTOR3P, STAG1, UTP23, ANGPTL1, SUDS3, LZTFL1, ERCC6L2, WDR35, NEUROG2, BCLAF1, THSD7A, GRIA4, PCDHA13, PRPF38A, CPSF6, OLFM3, KMT2C, ATF7IP, MAGI1, SBF2, RBM33, NSD3, TBP, IFT54, FBXW7

Transcription factor: XPA (XPA, DNA damage recognition and repair factor)
